Gene set: Cysticercosis
Species: Homo sapiens
Database: Enrichr library Rare Diseases GeneRIF ARCHS4 Predictions
Set type: genes associated with a disease
Resource: https://www.ncbi.nlm.nih.gov/gene/about-generif

Genes (200):
ABCD1, ABTB2, ACOD1, ACP2, ACP5, ACSL1, ADGRE2, ADORA2A, AMPD3, ARHGAP31, BATF2, BCL2A1, BCL3, C1QA, C1QC, C3AR1, C5AR1, CAPG, CASP5, CCL2, CCL3, CCL3L3, CCR1, CCR5, CCRL2,
CD14, CD163, CD274, CD4, CD40, CD68, CD83, CD86, CDKN1A, CEBPB, CHST7, CLCF1, CLEC5A, CMKLR1, CMPK2, COXFA4L3, CREG1, CSF1R, CSF3, CTSB, CTSD, CTSL, CTSZ, CXCL11, CXCL16,
CXCL3, CYP1B1, CYP27B1, DHX58, DRAM1, EHD1, EMILIN2, EPOP, FCAMR, FCER1G, FCGRT, FFAR3, FLVCR2, FNIP2, FOLR2, FPR3, FTH1, FTL, FUCA1, GBP1, GM2A, GPR132, GPR137B, GPR84, GRAMD1A,
GRN, HCK, HELZ2, ICAM1, IER3, IFI30, IFI35, IFIH1, IFIT2, IFIT3, IFNGR2, IL10, IL10RA, IL15RA, IL1B, IL1RN, IL27, IL6, INSIG1, IRAK2, IRF5, ISG15, KCNK13, KCNN4, KMO,
LACTB, LAMP1, LAP3, LGMN, LHFPL2, LILRB1, LILRB2, LILRB4, LILRB5, LITAF, LY96, MAN2B1, METRNL, MGAT1, MMP19, MMP9, MOB3C, MS4A4A, MSC, NEURL3, NFKB1, NFKB2, NFKBIE, NINJ1, NIPAL4,
NPC2, NPL, NR1H3, OASL, OSCAR, P2RX7, P2RY6, PFKFB3, PIK3R5, PILRA, PIM3, PKD2L1, PLA2G7, PLAUR, PLD3, PLEKHO1, PLEKHO2, PSAP, PTGS2, PTPN1, PTX3, RAB7B, RASL11A, RASSF4, RELB,
RGL1, RNASE1, RNF19B, RP11-12A2.1, RSAD2, SEMA6B, SERPINB2, SIGLEC1, SIGLEC9, SIRPA, SLAMF1, SLAMF7, SLAMF8, SLC15A3, SLC2A6, SLC43A2, SLC49A3, SOCS1, SOCS3, SOD2, SPHK1, SPSB1, SQOR, SRC, STAB1,
STX11, TICAM1, TLR2, TMEM106A, TMEM51, TNF, TNFAIP2, TNFAIP8, TNFRSF1B, TNFSF9, TNIP1, TNIP3, TOM1, TPRA1, TRAF1, TREM2, TRIP10, TYMP, TYROBP, UNC93B1, VSIG4, WI2-1896O14.1, XXBAC-BPG116M5.17, ZC3H12A, ZNFX1
